Gene list: S100A9
Species: Homo sapiens
Database: Harmonizome dataset NURSA Protein-Protein Interactions
Description: S100 calcium binding protein A9. The protein encoded by this gene is a member of the S100 family of proteins containing 2 EF-hand calcium-binding motifs. S100 proteins are localized in the cytoplasm and/or nucleus of a wide range of cells, and involved in the regulation of a number of cellular processes such as cell cycle progression and differentiation. S100 genes include at least 13 members which are located as a cluster on chromosome 1q21. This protein may function in the inhibition of casein kinase and altered expression of this protein is associated with the disease cystic fibrosis. This antimicrobial protein exhibits antifungal and antibacterial activity. [provided by RefSeq, Nov 2014] (NCBI Entrez Gene Database, 6280)
Link: http://www.ncbi.nlm.nih.gov/gene/6280
Set type: interacting protein
Association: protein-protein associations by co-occurrence of proteins in complexes recovered using IP-MS
Measurement: protein complex by immuno-precipitation followed by mass spectrometry

Genes (1):
S100A8
